Set: KLF14
Species: Homo sapiens
Database: Harmonizome dataset Pathway Commons Protein-Protein Interactions
Description: Kruppel-like factor 14. This intronless gene encodes a member of the Kruppel-like family of transcription factors. The encoded protein functions as a transcriptional co-repressor, and is induced by transforming growth factor-beta (TGF-beta) to repress TGF-beta receptor II gene expression. This gene exhibits imprinted expression from the maternal allele in embryonic and extra-embryonic tissues. [provided by RefSeq, Jul 2013] (NCBI Entrez Gene Database, 136259)
Link: http://www.ncbi.nlm.nih.gov/gene/136259
Set type: interacting protein
Association: protein-protein associations from low-throughput or high-throughput protein-protein interaction data
Measurement: association by data aggregation

Genes (1):
- UBC (ubiquitin C)
